positive regulation of amyloid precursor protein catabolic process
Gallus gallus, Gene Ontology annotations

Any process that activates or increases the frequency, rate or extent of amyloid precursor protein catabolic process.

Identifier: GO:1902993
Synonyms: positive regulation of amyloid precursor protein breakdown; positive regulation of amyloid precursor protein catabolism; positive regulation of amyloid precursor protein degradation; positive regulation of APP catabolic process; positive regulation of APP catabolism; up regulation of amyloid precursor protein breakdown
Parent terms: is a positive regulation of protein metabolic process; is a regulation of amyloid precursor protein catabolic process
Regulates: positively regulates amyloid precursor protein catabolic process
Child terms with annotated genes: positive regulation of amyloid-beta formation (9)
Aspect: biological process
Evidence codes: IEA electronic annotation

Genes annotated directly (2):
- EPHA4 (EPH receptor A4): involved in, IEA
- ROCK2 (Rho associated coiled-coil containing protein kinase 2): involved in, IEA

Further genes annotated to more specific terms (7):
ABCG1 CLU GSAP INFG PICALM RECK SLC2A13
